Compound: GOSSYPOL
Species: Homo sapiens
Database: Probes & Drugs

Targets (68):
- HIF1A (hypoxia inducible factor 1 subunit alpha): biochemical pActivity 5.0
- HPGD (15-hydroxyprostaglandin dehydrogenase): biochemical pActivity 4.85
- MTOR (mechanistic target of rapamycin kinase): cellular pActivity 4.83
- HSPE1 (heat shock protein family E (Hsp10) member 1): biochemical pActivity 5.92
- ESR1 (estrogen receptor 1): biochemical pActivity 5.59
- KDM4E (lysine demethylase 4E): biochemical pActivity 5.2
- MDH2 (malate dehydrogenase 2): biochemical pActivity 5.55
- MAPT (microtubule associated protein tau): biochemical pActivity 4.65
- AR (androgen receptor): cellular pActivity 5.14
- KMT2A (lysine methyltransferase 2A): biochemical pActivity 4.75
- CYP1A2 (cytochrome P450 family 1 subfamily A member 2): biochemical pActivity 4.6
- HTT (huntingtin): biochemical pActivity 4.9
- NPSR1 (neuropeptide S receptor 1): biochemical pActivity 4.9
- SLCO1B3 (solute carrier organic anion transporter family member 1B3): cellular pActivity 5.4
- THRB (thyroid hormone receptor beta): biochemical pActivity 4.47
- SLCO1B1 (solute carrier organic anion transporter family member 1B1): cellular pActivity 5.62
- BCL2L2 (BCL2 like 2): biochemical pActivity 4.75
- MEN1 (menin 1): biochemical pActivity 4.75
- GUAB: biochemical pActivity 6.05
- CYP2C19 (cytochrome P450 family 2 subfamily C member 19): biochemical pActivity 5.2
- TGR: biochemical pActivity 4.38
- KIF11 (kinesin family member 11): biochemical pActivity 4.78
- TST (thiosulfate sulfurtransferase): biochemical pActivity 4.96
- PTPN11 (protein tyrosine phosphatase non-receptor type 11): biochemical pActivity 6.45
- LDHB (lactate dehydrogenase B): biochemical pActivity 5.85
- CYP2C9 (cytochrome P450 family 2 subfamily C member 9): biochemical pActivity 4.65
- SLC2A1 (solute carrier family 2 member 1): biochemical pActivity 4.7
- FTL (ferritin light chain): biochemical pActivity 4.6
- LDHA (lactate dehydrogenase A): biochemical pActivity 5.72
- PKM (pyruvate kinase M1/2): biochemical pActivity 4.5
- LMNA (lamin A/C): biochemical pActivity 5.38
- ALOX15 (arachidonate 15-lipoxygenase): biochemical pActivity 5.0
- GROS: biochemical pActivity 6.28
- GROL: biochemical pActivity 6.28
- CYP2D6 (cytochrome P450 family 2 subfamily D member 6 (gene/pseudogene)): biochemical pActivity 4.5
- FBXO3 (F-box protein 3): biochemical pActivity 4.7
- BCL2 (BCL2 apoptosis regulator): biochemical pActivity 6.35
- BID (BH3 interacting domain death agonist): biochemical pActivity 5.52
- ALOX12 (arachidonate 12-lipoxygenase, 12S type): biochemical pActivity 5.9
- GAA (alpha glucosidase): biochemical pActivity 5.05
- LEF: biochemical pActivity 6.6
- BAD (BCL2 associated agonist of cell death): biochemical pActivity 6.34
- GALK1 (galactokinase 1): biochemical pActivity 4.62
- HSPD1 (heat shock protein family D (Hsp60) member 1): biochemical pActivity 5.92
- MCL1 (MCL1 apoptosis regulator, BCL2 family member): biochemical pActivity 6.58; cellular pActivity 5.58
- CASP7 (caspase 7): biochemical pActivity 4.8
- AKR1B1 (aldo-keto reductase family 1 member B): biochemical pActivity 6.3
- USP2 (ubiquitin specific peptidase 2): biochemical pActivity 4.97
- HSD17B10 (hydroxysteroid 17-beta dehydrogenase 10): biochemical pActivity 5.1
- ISPE: biochemical pActivity 4.33
- REP: biochemical pActivity 4.85
- PHKA2 (phosphorylase kinase regulatory subunit alpha 2): biochemical pActivity 6.1
- POLB (DNA polymerase beta): biochemical pActivity 6.38
- RORC (RAR related orphan receptor C): biochemical pActivity 4.85
- AMPC: biochemical pActivity 4.22
- FFP: biochemical pActivity 4.18
- ASPH (aspartate beta-hydroxylase): biochemical pActivity 6.58
- CASP1 (caspase 1): biochemical pActivity 4.8
- RECQL (RecQ like helicase): biochemical pActivity 4.85
- BLM (BLM RecQ like helicase): biochemical pActivity 4.55
- TP53 (tumor protein p53): biochemical pActivity 4.75
- MPG (N-methylpurine DNA glycosylase): biochemical pActivity 5.52
- BCL2L1 (BCL2 like 1): biochemical pActivity 6.3
- MDH1 (malate dehydrogenase 1): biochemical pActivity 5.24
- MAPK1 (mitogen-activated protein kinase 1): biochemical pActivity 4.5
- VCP (valosin containing protein): biochemical pActivity 5.22
- ALDH1A1 (aldehyde dehydrogenase 1 family member A1): biochemical pActivity 4.4
- CYP3A4 (cytochrome P450 family 3 subfamily A member 4): biochemical pActivity 4.5
